Organism: Homo sapiens
Source: Enrichr library Rare Diseases GeneRIF ARCHS4 Predictions
Set type: genes associated with a disease
Resource: https://www.ncbi.nlm.nih.gov/gene/about-generif

Genes (200):
ARHGAP27, RXRA, CTDSP1, EVI2B, NAMPT, CYTH4, AQP9, LILRB2, EMILIN2, IFNGR2, HELZ2, TYMP, PACSIN2, FGL2, NFKB2, TLN1, ANXA11, ALOX5, KDM6B, IL6R, CYTH1, DNM2, CD300LB, ZDHHC18, TREM1,
AP5B1, TNFRSF14, FGR, TAP1, HLA-B, VSIR, STX11, NPL, ZNF710, TNFRSF1B, TLR1, PRKCD, ARHGEF2, CTSS, ITGAX, IL10RA, STAT5B, RASSF3, TRIM25, SECTM1, SIGLEC9, GRN, ARAP1, NFKB1, ZC3H12A,
MAPKAPK2, CCR5, OSCAR, LCP2, BACH1, TMEM127, GBP2, PTPRJ, ADA2, RNF19B, GMIP, CASP5, SOCS3, LIPN, STAT6, CD4, TREML4, LCP1, FPR1, MGAT1, NLRC4, ADGRE2, OGFR, PTPN1, LRRC25,
ARRB2, HCAR2, DOCK2, ARHGEF11, ACSL1, C5AR1, PFKFB3, MCL1, P2RY13, NINJ1, CDC42SE1, RARA, ADAM8, PLEKHO2, LITAF, SIRPA, IL17RA, CD68, MYD88, PLEK, LYN, FCGR2C, HCLS1, PIK3AP1, TLR2,
FMNL1, NFAM1, PLBD1, SLC6A6, RASSF5, TRAF1, LIMK2, PICALM, STK40, EHBP1L1, TLR8, ELF4, EFHD2, PIK3R5, RELT, HK3, NADK, LAPTM5, NOD2, FCGRT, MX2, WIPF1, SBNO2, RHOG, NIBAN1,
TBXAS1, SMAP2, RNF149, OGFRL1, NBEAL2, TCIRG1, ARHGAP30, PPP1R18, PSAP, PARP14, GNAI2, HCK, MXD1, VASP, DHX58, PTAFR, NCF2, MPEG1, BCL3, N4BP1, FOSL2, RPS6KA1, ITGAM, FPR2, ELL,
VNN2, APOBR, IGF2R, IQGAP1, UNC93B1, PLCB2, TICAM1, NCF1B, MAN2B1, CD53, NCF1, CCR1, AMPD3, CSF2RB, CLEC7A, ADGRE5, ISY1-RAB43, XPO6, LILRA6, THEMIS2, PIM3, SIGLEC5, AOAH, SLC15A3, TNFAIP2,
TOM1, MYO1F, LILRB3, PILRA, SIRPB1, DDX60L, CHST15, HLA-A, LGALS9, SAMHD1, CTSZ, WAS, TEP1, RELB, NCF4, TNIP1, EHD1, MNDA, STXBP2, SQOR, CYBB, LRP10, CEBPB, SPI1, MYO9B

Gene set: Gastric lymphoma
